Organism: Gallus gallus
Source: Gene Ontology annotations
Aspect: biological process
Evidence codes: IEA electronic annotation

Genes annotated directly (1):
- PLA2R1 (phospholipase A2 receptor 1): involved in, IEA

GO term: oxidative stress-induced premature senescence
A cellular senescence process associated with the dismantling of a cell as a response to oxidative stress, e.g. high levels of reactive oxygen species, such as superoxide anions, hydrogen peroxide, and hydroxyl radicals.
Identifier: GO:0090403
Parent terms: is a stress-induced premature senescence; part of cellular response to oxidative stress
